TG(18:3(6Z,9Z,12Z)/20:5(5Z,8Z,11Z,14Z,17Z)/18:4(6Z,9Z,12Z,15Z))
Homo sapiens, Harmonizome dataset HMDB Metabolites of Enzymes

Link: http://www.hmdb.ca/metabolites/HMDB53217
Set type: metabolite
Association: protein-metabolite associations by manual literature curation
Measurement: association by literature curation

Genes (34):
APOB, LIPE, P4HB, DGAT1, CPT2, CD36, LIPF, APOA1, MGLL, LIPA, SLC27A1, LPL, APOC3, MOGAT2, PNLIPRP1, CETP, CPT1B, PLB1, CPT1A, LIPG, PNPLA3, CES1, PNLIPRP2, MTTP, PNPLA4,
PNLIP, MOGAT1, APOA5, MOGAT3, APOA4, APOE, LIPC, CEL, DGAT2
